microRNA set: Embryonic Development 
Species: Homo sapiens
Database: miEAA, TAM Function precursor

microRNAs (17):
hsa-mir-10a hsa-mir-124-1 hsa-mir-124-2 hsa-mir-124-3 hsa-mir-130b hsa-mir-135b hsa-mir-140 hsa-mir-145 hsa-mir-152 hsa-mir-183 hsa-mir-20b hsa-mir-21 hsa-mir-296 hsa-mir-34a hsa-mir-373 hsa-mir-661 hsa-mir-93
